Organism: Homo sapiens
Source: miEAA, GO Annotations indirect mature

microRNAs (105):
hsa-miR-7151-3p, hsa-miR-6085, hsa-miR-27b-3p, hsa-miR-3942-3p, hsa-miR-128-1-5p, hsa-miR-7160-3p, hsa-miR-6778-3p, hsa-miR-4700-3p, hsa-miR-18a-5p, hsa-miR-6813-5p, hsa-miR-646, hsa-miR-4433b-3p, hsa-miR-1303, hsa-miR-124-3p, hsa-miR-6877-5p, hsa-miR-6890-5p, hsa-miR-4438, hsa-miR-4433a-3p, hsa-miR-411-5p, hsa-miR-4802-3p, hsa-miR-6504-3p, hsa-miR-30e-3p, hsa-miR-4670-3p, hsa-miR-769-3p, hsa-miR-510-3p,
hsa-miR-128-2-5p, hsa-miR-6832-5p, hsa-miR-4435, hsa-miR-6509-3p, hsa-miR-5100, hsa-miR-4524a-3p, hsa-miR-4279, hsa-miR-409-3p, hsa-miR-6823-5p, hsa-miR-6513-3p, hsa-miR-4781-3p, hsa-miR-4425, hsa-miR-4722-3p, hsa-miR-155-5p, hsa-miR-7-5p, hsa-miR-6851-3p, hsa-miR-4524b-3p, hsa-miR-6750-5p, hsa-miR-3136-3p, hsa-miR-6759-3p, hsa-miR-1297, hsa-miR-375-3p, hsa-miR-30c-5p, hsa-miR-6077, hsa-miR-4688,
hsa-miR-450b-3p, hsa-miR-484, hsa-miR-6822-5p, hsa-miR-4465, hsa-miR-6789-5p, hsa-miR-615-5p, hsa-miR-373-3p, hsa-miR-769-5p, hsa-miR-651-3p, hsa-miR-7113-5p, hsa-miR-192-5p, hsa-miR-4252, hsa-miR-6753-5p, hsa-miR-4740-3p, hsa-miR-3190-5p, hsa-miR-7155-3p, hsa-miR-483-5p, hsa-miR-6513-5p, hsa-miR-1252-5p, hsa-miR-181a-2-3p, hsa-miR-3147, hsa-miR-744-5p, hsa-miR-615-3p, hsa-miR-6770-5p, hsa-miR-6747-3p,
hsa-miR-335-5p, hsa-miR-6743-5p, hsa-miR-4755-3p, hsa-miR-1226-5p, hsa-miR-6727-3p, hsa-miR-193b-5p, hsa-miR-4691-3p, hsa-miR-1976, hsa-miR-296-5p, hsa-miR-4691-5p, hsa-miR-320a-3p, hsa-miR-6792-3p, hsa-miR-5089-5p, hsa-miR-3157-5p, hsa-miR-4721, hsa-miR-6807-5p, hsa-miR-5695, hsa-miR-619-5p, hsa-miR-26b-5p, hsa-miR-26a-5p, hsa-miR-197-3p, hsa-miR-1207-3p, hsa-miR-494-3p, hsa-miR-3185, hsa-miR-7704,
hsa-miR-8062, hsa-miR-3616-3p, hsa-miR-5580-5p, hsa-miR-6728-5p, hsa-miR-4746-5p

microRNA set: K48-linked polyubiquitin modification-dependent protein binding (GO:0036435)
